# eye morphogenesis

Organism: Macaca mulatta
Source: Gene Ontology annotations
Aspect: biological process
Evidence codes: IEA electronic annotation

The process in which the anatomical structures of the eye are generated and organized.

Genes annotated directly (3):
- COL5A2 (collagen type V alpha 2 chain): involved in, IEA
- NIPBL (NIPBL cohesin loading factor): involved in, IEA
- COL5A1 (collagen type V alpha 1 chain): involved in, IEA

Further genes annotated to more specific terms (56):
ATF4, ATP8A2, C11H12orf57, CALB1, CRB1, CRB2, DLL1, DZANK1, EFEMP1, EPHA2, FBN1, FBN2, FOXE3, FOXF2, FOXN4, FZD5, HIPK1, HIPK2, IFT122, KDM2B, LCTL, LHX1, LOC696443, LRP5, MEGF11,
MFAP2, MFAP5, NRL, PAX6, PHACTR4, PITX2, PROM1, PROX1, PROX2, PTF1A, PTPRM, RBP4, RDH13, RORB, RS1, SAMD7, SDK2, SIX3, SOX11, SOX4, SOX9, STRA6, SVEP1, TBX2, TDRD7,
TENM3, TFAP2B, TH, THY1, TSPAN12, ZHX2

Identifier: GO:0048592
Parent terms: is a sensory organ morphogenesis; part of eye development
Child terms with annotated genes: eye photoreceptor cell differentiation (13); embryonic eye morphogenesis (17); post-embryonic eye morphogenesis (3); camera-type eye morphogenesis (49)
